# intermediate spinal muscular atrophy

Organism: Mus musculus
Source: Alliance of Genome Resources disease annotations
Evidence codes: IEA electronic annotation

A childhood spinal muscular atrophy that is characterized by progressive muscular weakness and respiratory failure, develops in children between the ages of 6 and 12 months and drastically reduces length of life, and has material basis in mutations in the SMN1 or SMN2 genes that are required for the survival of motor neurons.

Associated genes (1):
- Smn1 (survival motor neuron 1): implicated via orthology, IEA based on SMN1 (Hsa), Smn (Dme)

Identifier: DOID:0050530
Synonyms: SMA2; SMA II; spinal muscular atrophy 2; spinal muscular atrophy, infantile chronic form; spinal muscular atrophy, intermediate type; spinal muscular atrophy, type 2
Parent terms: is a autosomal recessive disease; is a childhood spinal muscular atrophy
